GO term: sulfate assimilation
Species: Schizosaccharomyces pombe
Database: Gene Ontology annotations
Description: The pathways by which inorganic sulfate is processed and incorporated into sulfated compounds.
Identifier: GO:0000103
Synonyms: sulphate assimilation
Parent terms: is a sulfur compound metabolic process
Aspect: biological process
Evidence codes: EXP inferred from experiment; IBA biological aspect of ancestor; IEA electronic annotation; IMP mutant phenotype; ISO sequence orthology

Genes annotated directly (8):
- met1 (uroporphyrin methyltransferase): involved in, IEA
- met10 (sulfite reductase NADPH flavoprotein subunit): involved in, ISO
- met14 (adenylyl-sulfate kinase): involved in, EXP PMID:16436428; IEA; IBA
- met16 (phosphoadenylyl-sulfate reductase (thioredoxin)): involved in, IEA
- sir1 (sulfite reductase beta subunit Sir1): involved in, IMP PMID:10224084; IBA; IEA
- sua1 (sulfate adenylyltransferase): involved in, IMP PMID:14723223; IMP PMID:18388974; IEA
- tol1 (3'(2'),5'-bisphosphate nucleotidase/inositol-1,4-bisphosphate 1-phosphatase): involved in, IMP PMID:10850973; IBA; IEA
- trx1 (thioredoxin Trx1): involved in, IMP PMID:18758731
